positive regulation of nitric oxide metabolic process
Homo sapiens, miEAA, miRPathDB GO Biological process mature

microRNAs (7):
hsa-miR-199a-5p, hsa-miR-125a-5p, hsa-miR-143-3p, hsa-miR-146a-5p, hsa-miR-224-5p, hsa-miR-21-5p, hsa-miR-708-5p
